Organism: Bos taurus
Source: Gene Ontology annotations
Aspect: biological process
Evidence codes: IEA electronic annotation

Genes annotated directly (1):
- TLR9 (toll like receptor 9): involved in, IEA

GO term: positive regulation of interleukin-18 production
Any process that activates or increases the frequency, rate, or extent of interleukin-18 production.
Identifier: GO:0032741
Synonyms: positive regulation of IL-18 production; up regulation of interleukin-18 production; up-regulation of interleukin-18 production; upregulation of interleukin-18 production
Parent terms: is a positive regulation of cytokine production; is a regulation of interleukin-18 production
Regulates: positively regulates interleukin-18 production
